# L-glutamine transport

Organism: Rattus norvegicus
Source: Gene Ontology annotations
Aspect: biological process
Evidence codes: IBA biological aspect of ancestor; IDA direct assay; IEA electronic annotation; ISO sequence orthology; ISS sequence or structural similarity

The directed movement of glutamine, 2-amino-4-carbamoylbutanoic acid, into, out of or within a cell, or between cells, by means of some agent such as a transporter or pore.

Genes annotated directly (8):
- Slc1a5 (solute carrier family 1 member 5): involved in, IEA; ISO
- Slc38a1 (solute carrier family 38, member 1): acts upstream of or within, ISO | involved in, IBA; ISO
- Slc38a2 (solute carrier family 38, member 2): involved in, IDA PMID:15218073; IBA; IEA; ISO
- Slc38a3 (solute carrier family 38, member 3): acts upstream of or within, ISO | involved in, IDA PMID:10619430; IDA PMID:10823827; IDA PMID:16249471; IDA PMID:19596860; 3 more
- Slc38a5 (solute carrier family 38, member 5): involved in, IDA PMID:15218073; IBA; ISO
- Slc38a6 (solute carrier family 38, member 6): involved in, IBA
- Slc38a7 (solute carrier family 38, member 7): involved in, ISS; IEA; ISO
- Slc38a9 (solute carrier family 38, member 9): involved in, ISS; ISO

Identifier: GO:0006868
Parent terms: is a neutral amino acid transport; is a L-amino acid transport
Child terms with annotated genes: L-glutamine secretion (2); L-glutamine import across plasma membrane (5)
